GO term: G protein-coupled receptor activity
Species: Homo sapiens
Database: Gene Ontology annotations
Description: Combining with an extracellular signal and transmitting the signal across the membrane by activating an associated G-protein; promotes the exchange of GDP for GTP on the alpha subunit of a heterotrimeric G-protein complex.
Identifier: GO:0004930
Synonyms: G protein coupled receptor activity; G protein linked receptor activity; G-protein coupled receptor activity; G-protein linked receptor activity; GPCR activity; ligand-dependent GPCR activity
Parent terms: is a transmembrane signaling receptor activity
Child terms with annotated genes: G protein-coupled adenosine receptor activity (5); growth hormone secretagogue receptor activity (1); pituitary adenylate cyclase-activating polypeptide receptor activity (3); G protein-coupled chemoattractant receptor activity (31); cannabinoid receptor activity (3); icosanoid receptor activity (15); luteinizing hormone receptor activity (1); G protein-coupled GABA receptor activity (3); gonadotropin-releasing hormone receptor activity (3); G protein-coupled opioid receptor activity (8); parathyroid hormone receptor activity (2); platelet activating factor receptor activity (3); thyroid-stimulating hormone receptor activity (2); thyrotropin-releasing hormone receptor activity (1); vasoactive intestinal polypeptide receptor activity (3); G protein-coupled photoreceptor activity (15); G protein-coupled amine receptor activity (41); melatonin receptor activity (4); G protein-coupled peptide receptor activity (124); secretin receptor activity (1); corticotrophin-releasing factor receptor activity (2); pheromone receptor activity (6); gastric inhibitory peptide receptor activity (1); growth hormone-releasing hormone receptor activity (3); melanin-concentrating hormone receptor activity (2); choriogonadotropin hormone receptor activity (1); prosaposin receptor activity (2); G protein-coupled olfactory receptor activity (8); G protein-coupled estrogen receptor activity (1); G protein-coupled bile acid receptor activity (3); G protein-coupled purinergic nucleotide receptor activity (13); bioactive lipid receptor activity (18); nicotinic acid receptor activity (2); G protein-coupled pyrimidinergic nucleotide receptor activity (4); G protein-coupled glutamate receptor activity (9); G protein-coupled neurotransmitter receptor activity (13); G protein-coupled receptor activity involved in regulation of postsynaptic membrane potential (3); mast cell secretagogue receptor activity (1)
Aspect: molecular function
Evidence codes: IBA biological aspect of ancestor; IC inferred by curator; IDA direct assay; IEA electronic annotation; IMP mutant phenotype; IPI physical interaction; ISS sequence or structural similarity; NAS non-traceable author statement; TAS traceable author statement

Genes annotated directly (183):
- KISS1R: enables, IDA (part of phospholipase C-activating G protein-coupled receptor signaling pathway; has input GNAQ) PMID:11457843; IDA (part of phospholipase C-activating G protein-coupled receptor signaling pathway) PMID:11457843; IDA (part of phospholipase C-activating G protein-coupled receptor signaling pathway; occurs in plasma membrane; has input GNAQ; directly positively regulates G protein activity) PMID:18772143; IDA (part of phospholipase C-activating G protein-coupled receptor signaling pathway; occurs in plasma membrane) PMID:18772143; 1 more
- ADGRF2P: enables, TAS PMID:15203201; IEA; IBA
- GPR26: enables, IDA PMID:17363172; IEA; IBA
- GPR35: enables, IDA PMID:16754668; IDA PMID:17940199; IDA (has input GNAI1; part of leukocyte adhesion to vascular endothelial cell; part of adenylate cyclase-inhibiting G protein-coupled receptor signaling pathway) PMID:19473985; IDA PMID:20361937; 6 more
- CELSR2: enables, NAS PMID:10907856; IEA
- GPR83: enables, TAS PMID:10760605; IEA; ISS
- FFAR1 (free fatty acid receptor 1): enables, TAS PMID:9344866; IEA
- TAS2R60: enables, NAS PMID:12584440; IEA
- TPRA1: enables, TAS PMID:10342878; IBA
- HCRTR1: enables, TAS PMID:9491897; IEA; IBA
- LPAR3: enables, TAS PMID:10488122; IEA; IBA
- GPR31: enables, IDA PMID:21712392; IDA PMID:31119277; TAS PMID:9205127; IEA
- ADGRF1: enables, TAS PMID:15203201; IDA PMID:27759003; IDA PMID:32144388; IDA (part of adenylate cyclase-activating G protein-coupled receptor signaling pathway) PMID:35418679; 4 more
- GPR75: enables, IEA; ISS
- ADGRF4: enables, TAS PMID:15203201; IEA; IBA
- LPAR1: enables, TAS PMID:8922387; IEA
- GRM6: enables, TAS PMID:9215706; IEA
- ADGRL1: enables, TAS PMID:15203201; IEA; IBA
- ADGRE4P: enables, TAS PMID:15203201; IEA; IBA
- S1PR3: enables, TAS PMID:10555146; IEA; IBA
- GPR146: enables, IDA (part of adenylate cyclase-inhibiting G protein-coupled receptor signaling pathway; part of regulation of cholesterol biosynthetic process; occurs in plasma membrane; has input GNAI1; directly positively regulates G protein activity) PMID:38503280; IEA; IBA
- UTS2R: enables, TAS PMID:10499587; IEA
- GPR3: enables, TAS PMID:7639700; IEA
- GRM3: enables, TAS PMID:8840013; IEA
- GPR78: enables, IDA PMID:17363172; IEA; IBA
- GPR4: enables, IMP PMID:20211729; IDA (part of adenylate cyclase-activating G protein-coupled receptor signaling pathway; part of cellular response to acidic pH) PMID:39753132; IDA (part of adenylate cyclase-activating G protein-coupled receptor signaling pathway; part of cellular response to acidic pH) PMID:39799123; IDA PMID:40211064; 5 more
- CX3CR1: enables, IEA; ISS (part of phospholipase C-activating G protein-coupled receptor signaling pathway)
- CRHR1: enables, IMP PMID:23863939; IEA
- TAAR1: enables, IDA PMID:11723224; TAS PMID:15718104; IEA
- NTSR1 (neurotensin receptor 1): enables, TAS PMID:8381365; IEA
- GPER1: enables, TAS PMID:8920907; IEA; IBA
- ADGRA2 (adhesion G protein-coupled receptor A2): enables, TAS PMID:15203201; IEA
- FPR2: enables, NAS PMID:11316806; NAS PMID:20141570; TAS PMID:9054386; IEA
- MAS1: enables, IDA PMID:16611642; TAS PMID:3419518; IEA
- FFAR3: enables, IDA PMID:12496283; IDA PMID:14722361; IDA PMID:18801738; IEA; 1 more
- GPR176: enables, TAS PMID:7893747; IEA; ISS; IBA
- GPR37L1: enables, IDA PMID:27072655; IEA
- CASR: enables, IDA (part of intracellular calcium ion homeostasis) PMID:10077597; IDA (part of intracellular calcium ion homeostasis) PMID:17376781; IDA PMID:27434672; IDA (part of intracellular calcium ion homeostasis) PMID:32817431; 11 more
- GPR143 (G protein-coupled receptor 143): enables, TAS PMID:10471510; IDA PMID:16524428; IEA
- FFAR2: enables, IDA PMID:12496283; IDA PMID:18801738; IDA PMID:23589301; IEA; 1 more
- MRGPRX2: enables, IDA PMID:12915402; IDA PMID:22069323; IDA PMID:28288109; IDA (has input GNAQ; part of phospholipase C-activating G protein-coupled receptor signaling pathway) PMID:34789874; 5 more
- ADGRB2: enables, TAS PMID:15203201; IMP PMID:28891236; IEA; IBA
- NMUR2: enables, TAS PMID:10894543; IDA (part of phospholipase C-activating G protein-coupled receptor signaling pathway; occurs in plasma membrane; has input GNA11; directly positively regulates G protein activity) PMID:15331768; IEA
- HCAR1: enables, IDA PMID:19047060; IEA; IBA
- GPR171 (G protein-coupled receptor 171): enables, NAS PMID:9370294; IEA
- F2RL1: enables, IMP PMID:18622013; IMP PMID:28445455; TAS PMID:7556175; IEA; 2 more
- CCR8: enables, IDA (part of G protein-coupled receptor signaling pathway; directly positively regulates G protein activity) PMID:38040762; IEA
- SUCNR1: enables, IDA PMID:18820681; IDA PMID:23770096; IDA PMID:34133934; IEA; 1 more
- NTSR2: enables, TAS PMID:9851594; IEA
- CXCR4: enables, TAS PMID:8276799; IEA
- GPR151: enables, IMP PMID:31119277; IEA; IBA
- C3AR1: enables, IPI with UniProtKB:P30678 PMID:10571060; IPI with GNA15 PMID:10571060; IPI with UniProtKB:Q9TU29 PMID:10571060; TAS PMID:8605247; 2 more
- GPR15: enables, IDA PMID:28900043; IDA PMID:28936214; IEA; IBA
- ADGRG2: enables, IDA PMID:29393851; IDA PMID:33303626; IDA (has input GNAS; part of adenylate cyclase-activating G protein-coupled receptor signaling pathway) PMID:34234254; IDA PMID:35982227; 3 more
- GHRHR: enables, IC PMID:7680413; IEA
- RXFP3: enables, TAS PMID:10806363; IEA
- PRLHR: enables, TAS PMID:8666380; IEA
- ADGRF3: enables, TAS PMID:15203201; IEA; IBA
- F2RL2: enables, TAS; IEA; IBA
- GPR65: enables, IDA (part of adenylate cyclase-activating G protein-coupled receptor signaling pathway; part of cellular response to acidic pH) PMID:15326175; IDA PMID:15618224; IDA (part of cellular response to acidic pH) PMID:20855608; IDA (part of cellular response to acidic pH; occurs in plasma membrane) PMID:20855608; 6 more
- GPR20: enables, IDA PMID:18347022; IEA; IBA
- ADGRA3: enables, TAS PMID:15203201; IEA
- P2RY8: enables, IDA (part of Rho-activating G protein-coupled receptor signaling pathway) PMID:25274307; IEA; IBA
- GRM4: enables, IMP PMID:8738157; IMP PMID:9473604; IEA
- F2R: enables, TAS PMID:17848177; IEA; ISS
- GPR85: enables, TAS PMID:10833454; IEA; IBA
- VIPR2: enables, TAS PMID:7811244; IEA
- SLC39A9: enables, IDA PMID:28219737; IDA PMID:34555425
- RXFP1: enables, IDA PMID:11809971; IEA
- ADGRE2: enables, TAS PMID:15203201; IEA; IBA
- CALCRL: enables, TAS PMID:7818539; IEA
- CELSR3: enables, TAS PMID:15203201; IEA
- OXER1: enables, IMP PMID:12065583; IEA; IBA
- OPN4: enables, IDA PMID:15674244; IDA (occurs in plasma membrane) PMID:35274137; IEA
- GPR52: enables, IDA PMID:24587241; TAS PMID:9931487; IEA
- MRGPRX1: enables, IDA (part of negative regulation of sensory perception of pain; part of adenylate cyclase-inhibiting G protein-coupled receptor signaling pathway) PMID:28223516; IDA (part of sensory perception of itch; part of phospholipase C-activating G protein-coupled receptor signaling pathway) PMID:36302898; IDA (part of sensory perception of itch; part of phospholipase C-activating G protein-coupled receptor signaling pathway) PMID:37347749; IDA (part of sensory perception of itch; part of adenylate cyclase-inhibiting G protein-coupled receptor signaling pathway) PMID:37591889; 5 more
- ADGRF5: enables, TAS PMID:15203201; IEA; IBA
- GPRC5C: enables, TAS PMID:10783259; IEA
- ADGRG3: enables, IMP (part of adenylate cyclase-inhibiting G protein-coupled receptor signaling pathway; has input GNAO1) PMID:33408414; IEA; IBA
- ADGRE3: enables, TAS PMID:15203201; IEA; IBA
- MTNR1B: enables, TAS PMID:7568007; IEA; IBA
- APLNR: enables, TAS PMID:8294032; IEA
- FPR1: enables, IDA PMID:15210802; IEA
- OR7C1: enables, TAS PMID:9268701; IEA
- OPRL1: enables, IPI with UniProtKB:P30678 PMID:10571060; IPI with GNA15 PMID:10571060; IPI with UniProtKB:Q9TU29 PMID:10571060; IMP PMID:8137918; 1 more
- GPR27: enables, TAS PMID:10833454; IEA; IBA
- ADGRL2: enables, TAS PMID:15203201; IEA; IBA
- GPRC5A: enables, TAS PMID:9857033; IEA
- GPR157: enables, IEA; ISS; IBA
- GPR183: enables, IDA PMID:18628402; IDA PMID:22875855; IDA PMID:22930711; TAS PMID:8383238; 2 more
- TAAR3P: enables, TAS PMID:10684976; IEA
- TAAR2: enables, TAS PMID:10684976; TAS PMID:15718104; IEA
- TAAR5: enables, TAS PMID:15718104; TAS PMID:9464258; IEA
- GPR174: enables, IDA (directly positively regulates G protein activity) PMID:36823105; IEA; IBA
- MCHR1: enables, TAS PMID:10421367; IEA; IBA
- ADGRD1 (adhesion G protein-coupled receptor D1): enables, TAS PMID:15203201; IDA PMID:22025619; IDA PMID:34022221; IDA (part of adenylate cyclase-activating G protein-coupled receptor signaling pathway) PMID:35418678; 5 more
- GPR173: enables, TAS PMID:10833454; IEA
- RRH: enables, TAS PMID:9275222; IEA
- GPR68: enables, IDA (part of phospholipase C-activating G protein-coupled receptor signaling pathway; part of response to fluid shear stress) PMID:29677517; IDA (part of cellular response to acidic pH) PMID:32865988; IDA (part of cellular response to acidic pH) PMID:33478938; IDA (part of cellular response to acidic pH) PMID:39753132; 3 more
- TAAR9: enables, TAS PMID:15718104; IEA
- GHSR: enables, IDA PMID:8688086; IEA
- LGR4: enables, TAS PMID:10894923
- GRM8: enables, IMP PMID:9473604; IEA
- ADGRG7: enables, TAS PMID:15203201; IEA; IBA
- OR10J1: enables, TAS PMID:1370859; IEA
- OXGR1: enables, IMP PMID:36571463; IDA (part of phospholipase C-activating G protein-coupled receptor signaling pathway; directly positively regulates G protein activity) PMID:36919698; IDA (has input GNAQ; part of phospholipase C-activating G protein-coupled receptor signaling pathway) PMID:41413034; IDA (has input GNAQ; part of phospholipase C-activating G protein-coupled receptor signaling pathway; part of positive regulation of vascular associated smooth muscle contraction) PMID:41791372; 1 more
- NMUR1: enables, IDA (part of phospholipase C-activating G protein-coupled receptor signaling pathway; occurs in plasma membrane; has input GNA11; directly positively regulates G protein activity) PMID:15331768; IDA (part of phospholipase C-activating G protein-coupled receptor signaling pathway; occurs in plasma membrane; has input GNAQ; directly positively regulates G protein activity) PMID:15331768; TAS PMID:9782091; IEA
- ADGRV1 (adhesion G protein-coupled receptor V1): enables, NAS PMID:11606593; IEA; ISS; IBA
- LANCL1: enables, TAS PMID:9512664
- C5AR1: enables, IPI with UniProtKB:P30678 PMID:10571060; IPI with GNA15 PMID:10571060; IPI with UniProtKB:Q9TU29 PMID:10571060; IEA; 1 more
- OPN3: enables, TAS PMID:10234000; IDA (part of adenylate cyclase-inhibiting G protein-coupled receptor signaling pathway; has input GNAI1) PMID:31380578; IDA PMID:39951488; IEA
- OR6A2: enables, IDA (part of adenylate cyclase-activating G protein-coupled receptor signaling pathway; occurs in plasma membrane; has input GNAS) PMID:41570822; IEA
- ADGRE1: enables, TAS PMID:7601460; IEA; IBA
- LPAR2: enables, TAS PMID:9525886; IEA; IBA
- GPR142: enables, IDA PMID:27104960; IEA
- ADGRG4: enables, TAS PMID:15203201; IDA (has input GNAS; part of adenylate cyclase-activating G protein-coupled receptor signaling pathway) PMID:35418677; IEA; IBA
- OR1D2: enables, TAS PMID:1315913; IEA
- CCR7: enables, TAS PMID:16621978; IEA
- HTR1E: enables, TAS PMID:1733778; IEA
- S1PR4: enables, TAS PMID:10679247; IEA; IBA
- ADGRE5: enables, TAS PMID:8955192; IEA; IBA
- GPR34: enables, TAS PMID:10036181; IEA
- TAAR8 (trace amine associated receptor 8): enables, TAS PMID:15718104; IEA
- GRM1: enables, TAS PMID:7476890; IEA
- TSHR: enables, IDA (has input GNAS; directly positively regulates G protein activity) PMID:35940205; IEA
- S1PR1: enables, TAS PMID:8626678; IEA
- F2RL3: enables, TAS; IEA; IBA
- GPR32: enables, TAS PMID:9653656; IEA
- CXCR1: enables, TAS PMID:8381837; IEA
- CMKLR2: enables, TAS PMID:7851889; IEA; IBA
- PTAFR: enables, TAS PMID:1322356; IEA
- ADGRD2: enables, TAS PMID:15203201; IEA; IBA
- ADGRG6: enables, TAS PMID:15203201; IMP PMID:24227709; IDA (has input GNAI1; part of adenylate cyclase-inhibiting G protein-coupled receptor signaling pathway) PMID:35394864; IEA; 2 more
- GPR6: enables, TAS PMID:7832990; IEA
- RHO (rhodopsin): enables, TAS PMID:8107847; IEA
- LGR5: enables, TAS PMID:9642114
- SMO: enables, IDA (part of smoothened signaling pathway) PMID:27437577; IDA (has input GNAI1; part of adenylate cyclase-inhibiting G protein-coupled receptor signaling pathway; part of smoothened signaling pathway) PMID:31168089; IDA (part of smoothened signaling pathway; occurs in non-motile cilium membrane) PMID:31168089; IDA (has input GNAI1; part of adenylate cyclase-inhibiting G protein-coupled receptor signaling pathway; part of smoothened signaling pathway) PMID:32929279; 1 more
- RGR: enables, TAS PMID:8641686; IEA
- NPY4R: enables, TAS PMID:8643460; IEA
- CXCR6: enables, TAS PMID:9166430; IEA
- NPFFR1: enables, NAS PMID:11024015; IEA; IBA
- CXCR5: enables, TAS PMID:1425907; IEA
- NPFFR2: enables, TAS PMID:10851242; IEA; IBA
- ADGRB3: enables, TAS PMID:15203201; IEA; IBA
- ADGRA1: enables, NAS PMID:12565841; TAS PMID:15203201; NAS PMID:17212699; IEA
- ADGRG5: enables, TAS PMID:15203201; IDA (part of adenylate cyclase-activating G protein-coupled receptor signaling pathway) PMID:35418678; IDA (has input GNAS; part of adenylate cyclase-activating G protein-coupled receptor signaling pathway) PMID:37673336; IEA; 1 more
- GPR19: enables, IDA (part of G protein-coupled receptor signaling pathway; occurs in plasma membrane) PMID:37923782; TAS PMID:8830667; IEA; IBA
- GRM5: enables, IMP PMID:7908515; IEA
- GPR42: enables, NAS PMID:19630535
- GPR161: enables, IDA (has input GNAS; part of adenylate cyclase-activating G protein-coupled receptor signaling pathway; part of negative regulation of smoothened signaling pathway) PMID:38326651; IEA; ISS; IBA
- GLP2R: enables, TAS PMID:9990065; IEA
- CCR10: enables, TAS PMID:7851889; IEA
- MAS1L: enables, NAS PMID:1723144; IEA; IBA
- GPR22: enables, IMP PMID:18539757; IEA; IBA
- OPRM1: enables, IEA; ISS
- PTGDR2: enables, IDA PMID:11208866; TAS PMID:9973380; IEA
- NPY: enables, TAS PMID:1321422
- TAAR6: enables, TAS PMID:15718104; IEA
- GRM2: enables, TAS PMID:7620613; IEA
- OR1D5: enables, TAS PMID:1315913; IEA
- GPR55: enables, IMP PMID:32917725; IEA
- HCAR3: enables, IDA PMID:19561068; IDA PMID:37736747; TAS PMID:9205127; IEA
- CMKLR1: enables, NAS PMID:9603476; IEA; IBA
- GPR25: enables, IDA PMID:39293486; IDA (part of lymphocyte chemotaxis; part of chemokine-mediated signaling pathway; part of lymphocyte migration into lymphoid organs; occurs in plasma membrane) PMID:40279398; TAS PMID:9020062; IEA; 1 more
- CXCR2: enables, IDA PMID:10438939; IEA
- QRFPR: enables, IDA PMID:12960173; IEA; IBA
- ADGRL4 (adhesion G protein-coupled receptor L4): enables, TAS PMID:15203201; IEA; IBA
- ADGRB1 (adhesion G protein-coupled receptor B1): enables, TAS PMID:15203201; IDA PMID:23782696; IEA; IBA
- PTH1R: enables, IDA (part of adenylate cyclase-activating G protein-coupled receptor signaling pathway; has input GNAS) PMID:35932760; IEA
- GPR39: enables, TAS PMID:9441746; IEA; IBA
- GPR18: enables, IDA (occurs in plasma membrane; has input GNAS) PMID:27994074; NAS PMID:9205118; IEA; IBA
- GPR37: enables, TAS PMID:9144577; IEA
- GPR12: enables, TAS PMID:8530049; IEA; IBA
- GPR50: enables, TAS PMID:8647286; IEA; IBA
- OR1D4: enables, TAS PMID:8004088; IEA
- ADGRL3: enables, NAS PMID:10994649; TAS PMID:15203201; IDA (has input GNA13; part of Rho-activating G protein-coupled receptor signaling pathway) PMID:35418682; IEA; 2 more
- P2RY6: enables, TAS PMID:8670200; IEA
- GPRC6A: enables, IEA; ISS; IBA
- OR5V1 (olfactory receptor family 5 subfamily V member 1): enables, IEA; ISS
- MRGPRD: enables, IDA PMID:15037633; IDA PMID:23091359; IDA (has input GNAI1; part of adenylate cyclase-inhibiting G protein-coupled receptor signaling pathway) PMID:35840655; IDA (has input GNAQ; part of phospholipase C-activating G protein-coupled receptor signaling pathway) PMID:39580805; 3 more
- ADGRG1: enables, TAS PMID:10049584; TAS PMID:15004227; IMP PMID:28424266; IDA (has input GNA13; part of Rho-activating G protein-coupled receptor signaling pathway) PMID:35418682; 4 more
- S1PR2: enables, TAS PMID:8087418; IEA
- TM2D1 (TM2 domain containing 1): enables, IBA; IEA

Genes annotated directly: enables, IEA (603):
HTR2B, OR2F1, OR52B2, OR1P1, CHRM3, CCKBR, OR2J2, HCRTR2, OR4K15, OR5C1, OR4D6, OR2T33, OR51I1, OR10A5, OR10J6P, OR1F1, CHRM4, OR6N1, OR2M4, OPN1MW3, OR6B1, OR13F1, OR2V2, OR4C3, OR13C8,
OR7E24, ADORA1, A0A2R8Y5I8, OR12D1, OR5D13, OR6B3, LHCGR, GPRC5D, OR52B4, CYSLTR1, OR4D11, OR2B3, OR2J1, CCR2, OR1E3, AGTR2, OR4M2B, ACKR4, OR2F2, OR12D3, TAS2R46, CCR5, OR10J4, OR10H1, OR2T1,
XCR1, OR51G1, LTB4R, TAS2R8, OR7A10, OR1G1, OR51H1, OR52H1, CCR4, ADRB2, OR8B2, OR51E1, ADORA2B, OR13C2, OR2I1, OR51F2, OR2W5, VIPR1, CYSLTR2, OR2G2, OR51B2, OR10D4P, OR2S2, OR14I1, OR52M1,
OR8G3, OR52A1, OR8U8, TAS2R42, OR10P1, HRH3, OXTR, OR5AU1, OR4Q3, ADCYAP1R1, OR4C45, P2RY14, OR4S2, OR5P2, OR4X1, OR2AJ1, OR6K6, OR51B5, OR10A7, OR52K1, HTR1D, OR8G2P, OR1F12P, OR2Y1, OR14L1,
OR4P4, OR56A5, OR6X1, TAS2R1, OR2D3, OR51L1, FPR3, OR4M2, CNR2, OR13G1, OR10T2, OR51T1, OR9H1, OR5K4, OR52Z1, OR1A2, OR1L3, OR5AN1, OR2G6, OR2K2, PTGER4, OR14K1, OR8H2, GNRHR2, OR2T12,
OR5W2, GPR84, LOC112268384, TAS2R7, OR14A2, OR10K1, OR4F21, OR52E1, OR52A4P, OR8I2, P2RY4, OR5A1, OR10G9, CRHR2, CHRM5, OR5AP2, OR4N4C, NPSR1, OR52R1, AGTR1, TAS2R16, HRH1, OR9Q1, OR52L2P, OR2A4,
OR10Z1, GALR3, OR2AG1, SSTR5, OR6V1, GPR153, OR10Q1, PTH2R, OR14A16, OR6P1, OR3A2, OR4E2, OR5M3, OR2M2, OR52J3, OR2D2, OR8G1, OR52I1, ADRA1A, OR56A1, NPY1R, PTGFR, OR51G2, P2RY2, TAS2R30,
GPR32P1, OR2AK2, OR5H14, CCKAR, TAS2R19, OR10D3, OR1C1, OR1L6, OR2T27, OR56A4, OR5D14, OR3A3, OR1Q1, OR4D10, HRH4, OR6C6, OR9A2, OR51I2, OR8J1, OR4Q2, OR2T6, OR8B4, OR13J1, OR8U9, OR7G2,
MC4R, OR9A4, OR52B6, OR5B12, AVPR1B, OR2H2, OR4K1, HTR1B, OR4L1, OR6C1, OR6C76, OR2H1, OR1L8, HTR5A, OR5H15, ADRB1, TAS2R4, OR5AC2, OR5T3, OR5AS1, OR7A5, OR2V1, OR5L1, OR56B2, OR5M10,
OR1N1, OR4F15, OR4A5, OR4D5, OR9G4, OR9Q2, OR8H1, GPR156, OR13C7, MC5R, OR4D2, OR1E1, ADORA3, OR8B12, TAS2R14, OR2A12, OR10G6, OR6T1, MC1R, OR52E2, TBXA2R, OR8K1, OR11A1, OR10R2, OR7D2,
GALR2, OR2A5, LPAR6, OR10G7, OR51A4, OR2AP1, OR11H2, OR2B6, HTR2C, OR4K14, OR5G3, OR9G1, HTR6, OR8J2, OR10A6, OR51D1, OR2L2, GCGR, OR4K2, DRD4, OR14C36, OR2L3, SSTR4, OR8S1, OR5L2,
OR6J1, TAS2R33, GALR1, OR4F16, OR56B1, EDNRA, OR5D3, OR5AL1, OR2T29, P2RY13, OR51V1, HCAR2, OR7G3, ACKR2, OR6K3, BDKRB2, OR4N2, OR6C65, SSTR2, OR51Q1, OR10H4, OR6C70, OR5AC1, OR52I2, OR5H6,
OR6C75, OR5D18, TACR1, OR2B11, OR2B8, OR10H2, TRHR, ADRA2A, OR2A7, OR51S1, OR5AK2, OR4C11, OR1S2, OR52N5, OR13D1, HTR4, OR4N4, OR6Y1, OR5J2, OR1A1, OR52D1, LPAR5, ACKR3, CCR9, OR8B3,
OR6C2, GABBR2, TAS2R3, OR2T11, FSHR, OR5M9, OR2M3, OR1N2, OR2G3, OR7C2, OR2T3, OR5T2, CHRM1, OR9K2, BRS3, OR3A1, OR5M11, HTR1A, OR2T34, OR6M1, OR9I1, OR10G8, TAS2R2, ADRA2C, GPBAR1,
OR8D4, OR11H4, OR52N2, PTGIR, OR7A2P, OR8U3, GIPR, OR4C5, OR51E2, OR11H1, OR14J1, CCR6, OR5H8, OR10W1, TAS2R5, OR51F1, OR4K17, TACR2, TAS2R38, OR5A2, NPY2R, RXFP2, OR5I1, OR9G9, OR7G1,
OR4F6, OR10J3, LOC124905359, CCR3, OR1J2, OR1M1, GPRC5B, OR8A1, OR5H1, OR5B2, MC3R, OR4M1, OR1J1, EDNRB, OR2Z1, OR4A15, OR13C5, GNRHR, OR11H12, OR8J3, OR2A1, CXCR3, OR6C3, OR8U1, OR11L1,
OR52L1, OR9A1P, OR2AG2, OR6C4, P2RY11, OR5P3, OR5K3, ADRB3, OR5H2, OR6F1, OR52E8, OR5B3, OR2A25, OPN5, OR4C16, TAS2R45, MLNR, GPR132, OR4D1, OR1F2P, CCR1, GLP1R, OR56A3, OR13C4, OR6C68,
ADRA2B, OR5AK3P, OR5M1, OR13H1, OR1S1, OR4C15, OR4K13, OR51A7, MCHR2, LPAR4, OR10H5, OR3A4P, OR4C13, GRM7, OR8D1, OR4D9, GPR158, OR2T2, OR52A5, HTR1F, GPR82, OR4S1, CCRL2, OR10C1, OR4N5,
GPR88, OR10J5, OR51C1, OR4C12, GPR162, OR2C1, OR11G2, HRH2, OR10AD1, PTGER1, OR2A2, OPN1MW2, OR8D2, OR6B2, OR52E4, OR10G2, CALCR, OR4B1, TAS2R43, OR4F17, OR5T1, OR4F5, OR2W6P, SSTR1, ADRA1D,
SCTR, OR4A8, OR10G3, HTR7, BDKRB1, OR2C3, PTGDR, OR10A3, TAS2R10, OR51J1, P2RY1, OR4K5, OR10S1, OR2L5, OR8K3, GPR87, OR10A4, OR2W3, CELSR1, PTGER2, OR11H7, OR1J4, OR6C74, OR5BS1, OR4A16,
OR8G5, OR7D4, OR5AR1, LTB4R2, TAS2R9, GABBR1, OR1K1, OR13C3, OR5K1, OR6N2, GRPR, OR5B17, ADORA2A, OR10H3, OR5F1, OR4A47, OR1L4, NPY5R, TAS2R20, AVPR1A, OR2T7, TAS2R41, OR10V1, OR51B4, TAS2R13,
OR5B21, OR1B1, OR52K2, OR2A14, AVPR2, OR5D16, OR13C9, GPR179, OR2T35, OR2T8, OR52E6, OR1E2, OR2B2, OR2W1, OR5M8, OR2L13, OPN1LW, OR2J3, TAS2R40, OR10AC1, TAS2R50, OR52P1, OR1L1, NMBR, OR10AG1,
OR2T4, TAS2R31, OR13A1, NPY4R2, OR4C46, GPR139, OR7A17, OR8H3, OR2M5, OR10K2, RXFP4, OR10X1, CHRM2, OPRD1, OPN1SW, OR2AE1, OR4F4, OR8B8, OR1I1, OR4E1, OR6S1, OPN1MW, OR5K2, OR2M7, OR12D2,
OR4C6, TAS2R39, P2RY12, OR6K2, OR11H6, OR52N4, OR51A2, OR2L8, OR2AT4, OR4K3, PTGER3, TACR3, OR52E5, ADRA1B, HTR2A, OR2T10, OR2T5, OR4A4P, OR6Q1, OR4X2, GPR148, OR13C6P, OR8K5, OR10G4, TAS2R36,
OR10A2, OR51M1, OPRK1

Genes annotated directly: enables, IEA; IBA (37):
MRGPRE, GPR152, CNR1, PROKR1, TAS1R1, NPBWR2, GPR17, DRD1, GPR141, GPR119, DRD3, NPBWR1, GPR21, ACKR5, S1PR5, DRD5, SSTR3, GPR33, GPR63, PROKR2, FFAR4, GPR150, P2RY10, GPR61, MRGPRX3,
GPR62, GPR135, GPR101, MTNR1A, C5AR2, MRGPRX4, MRGPRF, MC2R, MRGPRG, DRD2, TAS1R2, TAS1R3

Genes annotated directly: enables, IBA (4):
GPR149, TM2D3, TM2D2, GPR45

Shown not to apply (5):
- GPR42 : enables, IDA PMID:12496283
- GPR45 : enables, ISS
- LGR4 : enables, IDA PMID:22815884
- LGR5 : enables, IDA PMID:21693646; IDA PMID:22815884
- LGR6 (leucine rich repeat containing G protein-coupled receptor 6): enables, ISS

Complexes and other annotated entities (1):
- GPR88-Gi1 signaling complex: enables, NAS PMID:35501348

Further genes annotated to more specific terms (42):
- ACKR1 (atypical chemokine receptor 1 (Duffy blood group))
- AGTRAP (angiotensin II receptor associated protein)
- CRCP (CGRP receptor component)
- ELOVL4 (ELOVL fatty acid elongase 4)
- FBXW7-AS1 (FBXW7 antisense RNA 1)
- GABRB1 (gamma-aminobutyric acid type A receptor subunit beta1)
- GAL (galanin and GMAP prepropeptide)
- GNAT2 (G protein subunit alpha transducin 2)
- GP1BA (glycoprotein Ib platelet subunit alpha)
- GRID1 (glutamate ionotropic receptor delta type subunit 1)
- GRIK3 (glutamate ionotropic receptor kainate type subunit 3)
- HPGD (15-hydroxyprostaglandin dehydrogenase)
- INPP5K (inositol polyphosphate-5-phosphatase K)
- KCTD12 (potassium channel tetramerization domain containing 12)
- KCTD16 (potassium channel tetramerization domain containing 16)
- KCTD8 (potassium channel tetramerization domain containing 8)
- NLRP6 (NLR family pyrin domain containing 6)
- NPR1 (natriuretic peptide receptor 1)
- NPR3 (natriuretic peptide receptor 3)
- NPY6RP (neuropeptide Y receptor Y6, pseudogene)
- PAX8 (paired box 8)
- PDGFRB (platelet derived growth factor receptor beta)
- PDGFRL (platelet derived growth factor receptor like)
- PPARG (peroxisome proliferator activated receptor gamma)
- RAMP1 (receptor activity modifying protein 1)
- RAMP2 (receptor activity modifying protein 2)
- RAMP3 (receptor activity modifying protein 3)
- RORB (RAR related orphan receptor B)
- SIGMAR1 (sigma receptor chaperone 1)
- SORCS1 (sortilin related VPS10 domain containing receptor 1)
- SORCS2 (sortilin related VPS10 domain containing receptor 2)
- SORCS3 (sortilin related VPS10 domain containing receptor 3)
- SPHK1 (sphingosine kinase 1)
- SPHK2 (sphingosine kinase 2)
- TAPT1 (transmembrane anterior posterior transformation 1)
- VN1R1 (vomeronasal 1 receptor 1)
- VN1R17P (vomeronasal 1 receptor 17 pseudogene)
- VN1R2 (vomeronasal 1 receptor 2)
- VN1R3 (vomeronasal 1 receptor 3)
- VN1R4 (vomeronasal 1 receptor 4)
- VN1R5 (vomeronasal 1 receptor 5 (gene/pseudogene))
- ZNF219 (zinc finger protein 219)
